Organism: Homo sapiens
Source: Enrichr library Rummagene kinases
Set type: gene sets mined from supplementary tables of open-access papers
Resource: https://rummagene.com/

Genes (22):
ACY1, AKR1C1, AKR1C2, AKR1C3, AKR1C4, AP1B1, BPTF, EFEMP1, EPS8, FKBP4, GBE1, GOLGA4, LMAN2, LMNB2, LRP1, LRP2, MUC2, NUCB1, SET, SETSIP, SORD, TWF1

Gene set: PMC3942293-594093.f1.pdf-36-PRKDC PRKDC
Study: PMC3942293
